# chromatin DNA binding (GO:0031490)

Organism: Mus musculus
Source: miEAA, GO Annotations indirect mature

microRNAs (187):
mmu-let-7b-5p, mmu-miR-101a-3p, mmu-miR-101b-3p, mmu-miR-106a-5p, mmu-miR-106b-5p, mmu-miR-10a-5p, mmu-miR-10b-5p, mmu-miR-1192, mmu-miR-1194, mmu-miR-1195, mmu-miR-1199-5p, mmu-miR-122-5p, mmu-miR-124-3p, mmu-miR-124-5p, mmu-miR-125a-5p, mmu-miR-125b-1-3p, mmu-miR-125b-5p, mmu-miR-1264-3p, mmu-miR-127-3p, mmu-miR-129-5p, mmu-miR-132-3p, mmu-miR-133a-3p, mmu-miR-134-5p, mmu-miR-136-5p, mmu-miR-137-3p,
mmu-miR-138-5p, mmu-miR-139-5p, mmu-miR-140-5p, mmu-miR-144-3p, mmu-miR-145a-5p, mmu-miR-146a-3p, mmu-miR-146a-5p, mmu-miR-146b-5p, mmu-miR-148a-3p, mmu-miR-149-5p, mmu-miR-150-5p, mmu-miR-153-3p, mmu-miR-155-5p, mmu-miR-15a-5p, mmu-miR-17-5p, mmu-miR-181a-5p, mmu-miR-181c-3p, mmu-miR-182-5p, mmu-miR-1839-3p, mmu-miR-185-5p, mmu-miR-190a-5p, mmu-miR-192-5p, mmu-miR-1928, mmu-miR-1949, mmu-miR-19b-3p,
mmu-miR-1a-3p, mmu-miR-1b-5p, mmu-miR-200b-3p, mmu-miR-200c-3p, mmu-miR-204-5p, mmu-miR-205-5p, mmu-miR-208a-5p, mmu-miR-20a-5p, mmu-miR-211-5p, mmu-miR-212-3p, mmu-miR-214-3p, mmu-miR-215-5p, mmu-miR-21a-5p, mmu-miR-22-3p, mmu-miR-221-3p, mmu-miR-222-3p, mmu-miR-223-3p, mmu-miR-23a-3p, mmu-miR-23b-3p, mmu-miR-23b-5p, mmu-miR-24-3p, mmu-miR-26a-5p, mmu-miR-26b-5p, mmu-miR-27a-3p, mmu-miR-27a-5p,
mmu-miR-27b-3p, mmu-miR-2861, mmu-miR-290a-5p, mmu-miR-291a-3p, mmu-miR-291b-3p, mmu-miR-292a-5p, mmu-miR-294-5p, mmu-miR-295-5p, mmu-miR-297a-5p, mmu-miR-297b-3p, mmu-miR-29a-3p, mmu-miR-29b-3p, mmu-miR-301b-3p, mmu-miR-3065-5p, mmu-miR-3082-3p, mmu-miR-3084-3p, mmu-miR-3089-5p, mmu-miR-30e-5p, mmu-miR-3104-5p, mmu-miR-324-3p, mmu-miR-329-3p, mmu-miR-335-3p, mmu-miR-338-3p, mmu-miR-339-5p, mmu-miR-340-5p,
mmu-miR-344b-3p, mmu-miR-344d-3p, mmu-miR-344e-3p, mmu-miR-3473a, mmu-miR-34a-3p, mmu-miR-34a-5p, mmu-miR-34b-5p, mmu-miR-34c-5p, mmu-miR-362-3p, mmu-miR-362-5p, mmu-miR-363-5p, mmu-miR-369-3p, mmu-miR-374b-5p, mmu-miR-374c-5p, mmu-miR-375-3p, mmu-miR-376b-3p, mmu-miR-376c-3p, mmu-miR-380-3p, mmu-miR-381-3p, mmu-miR-384-3p, mmu-miR-409-3p, mmu-miR-410-3p, mmu-miR-425-5p, mmu-miR-429-3p, mmu-miR-448-3p,
mmu-miR-448-5p, mmu-miR-455-3p, mmu-miR-465a-5p, mmu-miR-465b-5p, mmu-miR-465c-5p, mmu-miR-466a-3p, mmu-miR-466b-3p, mmu-miR-466c-3p, mmu-miR-466d-3p, mmu-miR-466d-5p, mmu-miR-466e-3p, mmu-miR-466f-3p, mmu-miR-466h-5p, mmu-miR-466i-3p, mmu-miR-466i-5p, mmu-miR-466j, mmu-miR-466k, mmu-miR-466l-3p, mmu-miR-466l-5p, mmu-miR-466m-3p, mmu-miR-466m-5p, mmu-miR-466n-3p, mmu-miR-466o-3p, mmu-miR-466p-3p, mmu-miR-467e-5p,
mmu-miR-467f, mmu-miR-467g, mmu-miR-467h, mmu-miR-470-5p, mmu-miR-486a-5p, mmu-miR-490-5p, mmu-miR-495-3p, mmu-miR-5101, mmu-miR-5135, mmu-miR-539-3p, mmu-miR-541-5p, mmu-miR-590-3p, mmu-miR-653-5p, mmu-miR-665-3p, mmu-miR-669f-3p, mmu-miR-669i, mmu-miR-669j, mmu-miR-669m-3p, mmu-miR-669m-5p, mmu-miR-673-3p, mmu-miR-677-5p, mmu-miR-690, mmu-miR-694, mmu-miR-696, mmu-miR-706,
mmu-miR-709, mmu-miR-712-5p, mmu-miR-758-3p, mmu-miR-7a-5p, mmu-miR-7b-5p, mmu-miR-804, mmu-miR-875-5p, mmu-miR-876-5p, mmu-miR-882, mmu-miR-9-5p, mmu-miR-92a-3p, mmu-miR-93-5p
